Organism: Caenorhabditis elegans
Source: WormBase anatomy annotations

Genes expressed here (34):
- rcan-1 (Calcipressin-like protein): uncertain, WBPaper00005829
- osm-5 (Intraflagellar transport protein 88 homolog): WBPaper00004603
- dmd-3 (Doublesex- and mab-3-related transcription factor dmd-3): WBPaper00031953
- ldb-1 (LIM domain-binding protein 1;LIM interaction domain-containing protein): WBPaper00004360
- arl-13 (ADP-ribosylation factor-like protein 13B): WBPaper00024444
- mec-6 (Mechanosensory abnormality protein 6): WBPaper00005591
- smp-2 (Sema domain-containing protein): uncertain, WBPaper00005258
- unc-130 (Forkhead box protein unc-130): WBPaper00004380
- eff-1 (Protein kinase domain-containing protein): uncertain, WBPaper00005122
- che-13 (Intraflagellar transport protein che-13): WBPaper00005786
- lov-1 (Location of vulva defective 1): WBPaper00003680
- ceh-13 (Homeobox protein ceh-13): WBPaper00005911
- nhr-22 (Nuclear hormone receptor family member nhr-22): uncertain, WBPaper00006194
- mab-3 (Protein male abnormal 3): WBPaper00004324
- chn-1 (E3 ubiquitin-protein ligase CHIP): uncertain, WBPaper00006537
- mab-20 (Semaphorin-2A): WBPaper00003939
- egl-2 (Potassium voltage-gated channel protein eag): uncertain, WBPaper00003771
- mab-21 (Protein male abnormal 21): WBPaper00004801
- bbs-5 (BBSome complex member bbs-5): WBPaper00013451
- gly-2 (Alpha-1,6-mannosylglycoprotein 6-beta-N-acetylglucosaminyltransferase): uncertain, WBPaper00005377
- hsp-43 (SHSP domain-containing protein): uncertain, WBPaper00004387
- arl-6 (ADP-ribosylation factor-like protein 6): WBPaper00024444
- bas-1 (Aromatic-L-amino-acid decarboxylase): uncertain, WBPaper00024422
- ten-1 (EGF-like domain-containing protein;Teneurin-1;Tox-GHH domain-containing protein): WBPaper00025239
- sop-3 (Mediator complex subunit 1;Mediator of RNA polymerase II transcription subunit 1.1): WBPaper00004616
- ida-1 (Receptor-type tyrosine-protein phosphatase-like ida-1): WBPaper00004433
- ins-2 (putative insulin-like peptide beta-type 2): WBPaper00004623
- che-2 (WD_REPEATS_REGION domain-containing protein): WBPaper00003761
- eat-20 (Abnormal pharyngeal pumping eat-20): WBPaper00003907
- mab-23 (DM domain-containing protein mab-23): WBPaper00005463
- dop-4 (Dopamine receptor 4): WBPaper00026646
- srd-1 (Serpentine receptor class delta-1): uncertain, WBPaper00002314
- pkd-2 (Polycystin-2): WBPaper00003680; WBPaper00004854; WBPaper00031505
- unc-18 (Acetylcholine regulator unc-18): uncertain, WBPaper00028400

Genes expressed here: WBPaper00024175 (4):
bbs-1 bbs-2 bbs-8 osm-12

Genes expressed here: uncertain, WBPaper00013489 (13):
aptf-4, cwp-4, cwp-3, ceh-48, ces-2, twk-9, srw-140, tbb-4, cwp-2, cwp-1, hlh-10, AH6.3, egl-46

Structure: R8AR
Male sensory rays, neuron, striated rootlet
Identifier: WBbt:0003992
Parent terms: is a post-embryonic cell; is a R8A; part of ray 8 right
